NADH
Homo sapiens, Harmonizome dataset HMDB Metabolites of Enzymes

A coenzyme found in all living cells; consists of two nucleotides joined through their 5'-phosphate groups, with one nucleotide containing an adenine base and the other containing nicotinamide. (Chemical Entities of Biological Interest Ontology, CHEBI_16908)

Link: http://www.hmdb.ca/metabolites/HMDB01487
Set type: metabolite
Association: protein-metabolite associations by manual literature curation
Measurement: association by literature curation

Genes (207):
AASDH, AASDHPPT, AASS, ACADS, ADCY1, ADCY2, ADCY3, ADCY4, ADCY5, ADCY6, ADCY7, ADCY8, ADCY9, ADH1A, ADH1B, ADH1C, ADH4, ADH5, ADH6, ADH7, AKR1A1, AKR1B1, AKR1B10, AKR1C1, AKR1C2,
AKR1C3, AKR1C4, ALDH1A1, ALDH1A2, ALDH1A3, ALDH1B1, ALDH2, ALDH3A1, ALDH3A2, ALDH3B1, ALDH3B2, ALDH4A1, ALDH5A1, ALDH6A1, ALDH7A1, ALDH9A1, AMT, ART1, ART3, ART4, ART5, BDH1, BDH2, BLVRA, BLVRB,
BST1, CD38, COXFA4, COXFA4L2, CRYL1, CYB5B, CYB5R1, CYB5R2, CYB5R3, CYB5R4, CYB5R5, CYP4A11, CYP4A22, DHCR7, DHFR, DHFR2, DHRS9, DLAT, DLD, ECSIT, EHHADH, ENPP1, ENPP3, FAXDC2, GALE,
GAPDH, GAPDHS, GCSH, GLUD1, GLUD2, GMDS, GPD1, GPD1L, GRHPR, GSR, H6PD, HADH, HADHA, HIBADH, HPGD, HSD11B1, HSD11B2, HSD17B1, HSD17B10, HSD17B12, HSD17B2, HSD17B3, HSD17B4, HSD17B6, HSD17B7,
HSD17B8, HSD3B1, HSD3B2, HSD3B7, IDH3A, IDH3B, IDH3G, IMPDH1, IMPDH2, ISYNA1, LDHA, LDHAL6A, LDHAL6B, LDHB, LDHC, MDH1, MDH2, ME1, ME2, ME3, MSMO1, MTARC2, MTHFD1, MTHFD2, MTHFD2L,
MTHFR, NADK, NADSYN1, NAXD, NDUFA1, NDUFA10, NDUFA11, NDUFA12, NDUFA13, NDUFA2, NDUFA3, NDUFA5, NDUFA6, NDUFA7, NDUFA8, NDUFA9, NDUFAB1, NDUFAF1, NDUFAF2, NDUFAF4, NDUFB1, NDUFB10, NDUFB11, NDUFB2, NDUFB3,
NDUFB4, NDUFB5, NDUFB6, NDUFB7, NDUFB8, NDUFB9, NDUFC1, NDUFC2, NDUFS1, NDUFS2, NDUFS3, NDUFS4, NDUFS5, NDUFS6, NDUFS7, NDUFS8, NDUFV1, NDUFV2, NDUFV3, NMNAT1, NMNAT2, NMNAT3, NNT, NQO1, NSDHL,
NUDT12, NUDT7, OGDH, OGDHL, PARP1, PARP2, PARP3, PARP4, PDHA1, PDHA2, PDHB, PHGDH, PRODH, PYCR1, PYCR2, PYCR3, QDPR, RDH5, SC5D, SCCPDH, SDR16C5, SIRT1, SIRT6, SORD, TGDS,
TNKS, TNKS2, TYR, UGDH, UROC1, UXS1, XDH
